Relations of Homo sapiens FBXL13 in curated interaction databases, through Pathway Commons

FBXL13 interacts with AASS (BioGRID) [PMID 29348145]; ABCB1 (BioGRID) [PMID 29348145]; ADNP (BioGRID) [PMID 29348145]; AGO1 (IntAct) [PMID 17932509]; AGTPBP1 (BioGRID) [PMID 29348145]; AKR1C4 (BioGRID) [PMID 29348145]; BRCA2 (BioGRID) [PMID 29348145]; C6orf163 (BioGRID) [PMID 29348145]; CCDC198 (BioGRID) [PMID 29348145]; CEP152 (BioGRID) [PMID 29348145]; CETN2 (IntAct/BioGRID) [PMID 24035498, 28514442, 29348145, 33961781]; CETN3 (BioGRID) [PMID 29348145]; CGN (BioGRID) [PMID 29348145]; CIART (BioGRID) [PMID 29348145]; CLPB (BioGRID) [PMID 29348145]; CYP26A1 (BioGRID) [PMID 29348145]; DVL2 (BioGRID) [PMID 34299191]; ENY2 (BioGRID) [PMID 29348145]; FAM124B (BioGRID) [PMID 29348145]; FLT3 (BioGRID) [PMID 29348145]; HSP90AA1 (BioGRID) [PMID 22939624]; HSP90AB1 (IntAct) [PMID 22939624]; HSPBP1 (BioGRID) [PMID 29348145]; IL16 (BioGRID) [PMID 29348145]; LONRF1 (BioGRID) [PMID 29348145].
FBXL13 interacts with LRRC4 (BioGRID) [PMID 29348145]; NACA (BioGRID) [PMID 29348145]; NEB (BioGRID) [PMID 29348145]; NKX6-1 (BioGRID) [PMID 29348145]; NUP205 (BioGRID) [PMID 29348145]; OR6B3 (BioGRID) [PMID 29348145]; PIWIL3 (BioGRID) [PMID 29348145]; PPP6R1 (BioGRID) [PMID 29348145]; PRKN (BioGRID) [PMID 35256949]; RAPGEF4 (BioGRID) [PMID 29348145]; RGL1 (BioGRID) [PMID 29348145]; SACS (BioGRID) [PMID 29348145]; SLC16A8 (BioGRID) [PMID 29348145]; SNX2 (BioGRID) [PMID 29348145]; SYT9 (BioGRID) [PMID 29348145]; TOB1 (BioGRID) [PMID 29348145]; TOP2A (IntAct/BioGRID) [PMID 30021884]; UFSP1 (BioGRID) [PMID 29348145]; VWDE (BioGRID) [PMID 29348145].
FBXL13 is in a complex with CCDC65 (IntAct) [PMID 14681455, 37258679]; CUL1 (IntAct) [PMID 11961546, 14681455, 15520277, 29348145, 34445249, 35438057]; DRC1 (IntAct) [PMID 14681455, 37258679]; DRC3 (IntAct) [PMID 14681455, 37258679]; DRC7 (IntAct) [PMID 14681455, 37258679]; EFCAB2 (IntAct) [PMID 14681455, 37258679]; GAS8 (IntAct) [PMID 14681455, 37258679]; IQCA1 (IntAct) [PMID 14681455, 37258679]; IQCD (IntAct) [PMID 14681455, 37258679]; IQCG (IntAct) [PMID 14681455, 37258679]; RBX1 (IntAct) [PMID 11961546, 14681455, 15520277, 29348145, 34445249, 35438057]; SKP1 (IntAct) [PMID 11961546, 14681455, 15520277, 29348145, 34445249, 35438057]; TCTE1 (IntAct) [PMID 14681455, 37258679].